GOLGA8A
Homo sapiens, miEAA, NPInter mature

microRNAs (14):
hsa-miR-203a-3p, hsa-miR-3171, hsa-miR-125b-2-3p, hsa-miR-1272, hsa-miR-452-3p, hsa-miR-424-3p, hsa-miR-3121-3p, hsa-miR-331-3p, hsa-miR-4316, hsa-miR-1294, hsa-miR-1267, hsa-miR-3136-5p, hsa-miR-655-3p, hsa-miR-369-3p
